Organism: Mus musculus
Source: miEAA, miRTarBase mature

microRNAs (1):
mmu-miR-509-5p

microRNA set: Abcb7
